ABalpaapaa
Caenorhabditis elegans, Alliance of Genome Resources curated wild-type expression

embryonic cell

Identifier: WBbt:0006405
Parent terms: is a embryonic cell

Genes expressed here (2):
- egl-18 (Putative transcription factor egl-18): (Nematoda Life Stage, in situ reporter) PMID:11532911
- elt-6 (Transcription factor elt-6): (Nematoda Life Stage, in situ reporter) PMID:11532911
